diffuse scleroderma
Xenopus tropicalis, Alliance of Genome Resources disease annotations

A rapid onset form of SYSTEMIC SCLERODERMA with progressive widespread SKIN thickening over the arms, the legs and the trunk, resulting in stiffness and disability.

Identifier: DOID:1580
Synonyms: diffuse cutaneous systemic sclerosis; Diffuse Systemic Sclerosis; sudden onset scleroderma; sudden onset sclerodermas
Parent terms: is a systemic scleroderma
Evidence codes: IEA electronic annotation

Associated genes (26):
- adipoq (adiponectin, C1Q and collagen domain containing): marker via orthology, IEA based on ADIPOQ (Hsa)
- agt (angiotensinogen): marker via orthology, IEA based on AGT (Hsa)
- bank1 (B cell scaffold protein with ankyrin repeats 1): implicated via orthology, IEA based on BANK1 (Hsa)
- cav1 (caveolin 1): implicated via orthology, IEA based on CAV1 (Hsa)
- ctss (cathepsin S): marker via orthology, IEA based on CTSS (Hsa)
- fcgr1 (Fc receptor, IgG, high affinity I): implicated via orthology, IEA based on FCGR2A (Hsa)
- fcrla (high affinity immunoglobulin gamma Fc receptor I): implicated via orthology, IEA based on FCGR2A (Hsa)
- fcrlb (Fc receptor like B): implicated via orthology, IEA based on FCGR2A (Hsa)
- il10 (interleukin 10): marker via orthology, IEA based on IL10 (Hsa)
- il6 (interleukin 6): marker via orthology, IEA based on IL6 (Hsa)
- irak1 (interleukin 1 receptor associated kinase 1): implicated via orthology, IEA based on IRAK1 (Hsa)
- kdr (kinase insert domain receptor): marker via orthology, IEA based on KDR (Hsa)
- LOC100485927 (toll-like receptor 2 type-2): implicated via orthology, IEA based on TLR2 (Hsa)
- LOC100494132 (Fc receptor-like protein 6): implicated via orthology, IEA based on FCGR2A (Hsa)
- LOC100494460 (Fc receptor-like protein 2): implicated via orthology, IEA based on FCGR2A (Hsa)
- LOC116406716 (transporter 2, ATP binding cassette subfamily B member): implicated via orthology, IEA based on TAP2 (Hsa)
- LOC116406858 (high affinity immunoglobulin gamma Fc receptor I-like): implicated via orthology, IEA based on FCGR2A (Hsa)
- LOC116406860 (Fc receptor-like protein 3): implicated via orthology, IEA based on FCGR2A (Hsa)
- mhc2-daa (major histocompatibility complex, class II, DA alpha): implicated via orthology, IEA based on HLA-DQA1 (Hsa)
- stat4 (signal transducer and activator of transcription 4): implicated via orthology, IEA based on STAT4 (Hsa)
- tap1 (transporter 1, ATP-binding cassette, sub-family B (MDR/TAP)): implicated via orthology, IEA based on TAP1 (Hsa)
- tap2 (transporter 2, ATP-binding cassette, sub-family B (MDR/TAP)): implicated via orthology, IEA based on TAP2 (Hsa)
- tlr2 (toll like receptor 2): implicated via orthology, IEA based on TLR2 (Hsa)
- top2a (DNA topoisomerase II alpha): implicated via orthology, IEA based on TOP2A (Hsa)
- wrn (Werner syndrome, RecQ helicase-like): implicated via orthology, IEA based on WRN (Hsa)
- XB5960289 (provisional ortholog of Fc receptor like 4): implicated via orthology, IEA based on FCGR2A (Hsa)
